Organism: Mus musculus
Source: miEAA, GO Annotations indirect mature

microRNAs (20):
mmu-miR-1197-3p, mmu-miR-124-5p, mmu-miR-133a-5p, mmu-miR-139-5p, mmu-miR-146a-3p, mmu-miR-146a-5p, mmu-miR-146b-5p, mmu-miR-1929-5p, mmu-miR-1958, mmu-miR-26a-5p, mmu-miR-329-3p, mmu-miR-34a-3p, mmu-miR-34a-5p, mmu-miR-34c-5p, mmu-miR-362-3p, mmu-miR-380-3p, mmu-miR-466f-3p, mmu-miR-466i-3p, mmu-miR-466m-3p, mmu-miR-466o-3p

microRNA set: auditory receptor cell fate commitment (GO:0009912)
